positive regulation of neuron apoptotic process
Canis lupus familiaris, Gene Ontology annotations

Any process that activates or increases the frequency, rate or extent of cell death of neurons by apoptotic process.

Identifier: GO:0043525
Synonyms: positive regulation of programmed cell death, neurons; up regulation of neuron apoptosis; up-regulation of neuron apoptosis; upregulation of neuron apoptosis
Parent terms: is a positive regulation of apoptotic process; is a regulation of neuron apoptotic process
Regulates: positively regulates neuron apoptotic process
Child terms with annotated genes: positive regulation of oxidative stress-induced neuron intrinsic apoptotic signaling pathway (2)
Aspect: biological process
Evidence codes: IBA biological aspect of ancestor; IEA electronic annotation; ISS sequence or structural similarity

Genes annotated directly (1):
- TFAP2B (transcription factor AP-2 beta): involved in, IEA; ISS

Genes annotated directly: involved in, IBA; IEA (5):
CASP14, CASP3, CASP6, CASP7, CASP9

Genes annotated directly: involved in, IEA (9):
- DDIT3 (DNA damage inducible transcript 3)
- TNF (tumor necrosis factor)
- PRNP (prion protein)
- LOC485601 (caspase-14-like)
- ATF4 (activating transcription factor 4)
- TGFB2 (transforming growth factor beta 2)
- FOXO3 (forkhead box O3)
- CTNNB1 (catenin beta 1)
- BBC3 (BCL2 binding component 3)

Genes annotated directly: involved in, IBA (4):
GSK3A PAWR GSK3B MCL1

Further genes annotated to more specific terms (1):
FBXW7
